Organism: Drosophila melanogaster
Source: FlyEnrichr library GO Biological Process GeneRIF
Set type: genes linked to the term through PubMed papers that mention both

Genes (20):
N, tsg, tld, Sara, dnr1, dpp, Myc, Dredd, dap, DCP1, sgg, sesB, Mmp2, Mmp1, Diap2, Skp2, Drice, sog, kuz, puff

Gene set: negative regulation of peptidase activity (GO:0010466)
